GO0017049 gtp rho binding
Mus musculus, miEAA, miRWalk GO mature

microRNAs (4):
mmu-miR-148a-3p, mmu-miR-181a-5p, mmu-miR-223-3p, mmu-miR-7b-5p
